GO term: alcohol dehydrogenase (NADP+) activity
Species: Candida albicans SC5314
Database: Gene Ontology annotations
Description: Catalysis of the reaction: an alcohol + NADP+ = an aldehyde or ketone + NADPH + H+.
Identifier: GO:0008106
Synonyms: alcohol:NADP dehydrogenase activity; aldehyde reductase (NADPH) activity; NADP-aldehyde reductase activity
Parent terms: is a alcohol dehydrogenase [NAD(P)+] activity
Child terms with annotated genes: aldose reductase (NADPH) activity (8); pyridoxine 4-dehydrogenase (NADP+) activity (1)
Aspect: molecular function
Evidence codes: IBA biological aspect of ancestor

Genes annotated directly (2):
- CAALFM_C602480WA (NADP-dependent alcohol dehydrogenase): enables, IBA
- CAALFM_CR09100CA (pyridoxine 4-dehydrogenase): enables, IBA

Further genes annotated to more specific terms (8):
ARA1, CAALFM_C114430CA, CAALFM_C206890CA, CAALFM_C306860CA, CAALFM_C307330WA, CAALFM_C703350CA, GCY1, GRE3
